Organism: Saccharomyces cerevisiae S288C
Source: Gene Ontology annotations
Aspect: biological process
Evidence codes: IBA biological aspect of ancestor

Genes annotated directly (2):
- SHM1 (glycine hydroxymethyltransferase SHM1): involved in, IBA
- SHM2 (glycine hydroxymethyltransferase SHM2): involved in, IBA

Further genes annotated to more specific terms (13):
- ABZ1 (4-amino-4-deoxychorismate synthase)
- FOL3 (dihydrofolate synthase)
- FAU1 (5-formyltetrahydrofolate cyclo-ligase)
- MET13 (methylenetetrahydrofolate reductase (NAD(P)H) MET13)
- FOL1 (trifunctional dihydropteroate synthetase/dihydrohydroxymethylpterin pyrophosphokinase/dihydroneopterin aldolase FOL1)
- FOL2 (GTP cyclohydrolase I)
- CDC21 (thymidylate synthase)
- MET12 (methylenetetrahydrofolate reductase (NAD(P)H) MET12)
- MIS1 (trifunctional formate-tetrahydrofolate ligase/methenyltetrahydrofolate cyclohydrolase/methylenetetrahydrofolate dehydrogenase MIS1)
- MTD1 (methylenetetrahydrofolate dehydrogenase (NAD(+)))
- DFR1 (dihydrofolate reductase)
- ADE3 (trifunctional formate-tetrahydrofolate ligase/methenyltetrahydrofolate cyclohydrolase/methylenetetrahydrofolate dehydrogenase ADE3)
- ABZ2 (aminodeoxychorismate lyase ABZ2)

GO term: tetrahydrofolate metabolic process
The chemical reactions and pathways involving tetrahydrofolate, 5,6,7,8-tetrahydrofolic acid, a folate derivative bearing additional hydrogens on the pterin group.
Identifier: GO:0046653
Synonyms: tetrahydrofolate metabolism
Parent terms: is a folic acid-containing compound metabolic process
Child terms with annotated genes: tetrahydrofolate biosynthetic process (15)
